# PD179973

Organism: Homo sapiens
Source: Probes & Drugs

Targets (5):
- GRIN1 (glutamate ionotropic receptor NMDA type subunit 1): biochemical pActivity 6.7; cellular pActivity 6.58
- ADRA1D (adrenoceptor alpha 1D): biochemical pActivity 5.38
- ADRA1A (adrenoceptor alpha 1A): biochemical pActivity 5.38
- ADRA1B (adrenoceptor alpha 1B): biochemical pActivity 5.38
- GRIN2B (glutamate ionotropic receptor NMDA type subunit 2B): biochemical pActivity 6.7; cellular pActivity 6.58
